Organism: Homo sapiens
Source: Enrichr library DisGeNET
Set type: genes associated with a disease
Resource: https://www.disgenet.org

Genes (16):
- MIR206 (microRNA 206)
- EDN3 (endothelin 3)
- CAVIN2 (caveolae associated protein 2)
- SEMA3C (semaphorin 3C)
- RET (ret proto-oncogene)
- MIR195 (microRNA 195)
- MIR218-1 (microRNA 218-1)
- AFAP1-AS1 (AFAP1 antisense RNA 1)
- EDNRB (endothelin receptor type B)
- VRK2 (VRK serine/threonine kinase 2)
- NRG1 (neuregulin 1)
- NRTN (neurturin)
- GDNF (glial cell derived neurotrophic factor)
- ECE1 (endothelin converting enzyme 1)
- UTP25 (UTP25 small subunit processome component)
- SEMA3D (semaphorin 3D)

Set: Congenital Intestinal Aganglionosis
